Organism: Mus musculus (genes given as human orthologs)
Source: ChEA3, ENCODE ChIP-seq library
Content: genes bound by the factor in one ENCODE ChIP-seq experiment

Putative targets (2147):
AAAS AADAT AAMDC AARS2 ABCA2 ABCA3 ABCB8 ABCC10 ABCC5 ABCD4 ABHD1 ABHD14A ABHD14B ABHD5 ABLIM3 ABR ABTB1 ACADVL ACAP3 ACCS ACOT11 ACOT9 ACSS2 ACTR1B ACTR5
ADAM17 ADAMTSL5 ADAR ADCK2 ADCK5 ADCY7 ADHFE1 ADK ADNP ADO ADPGK ADPRHL1 ADPRS ADRA2A ADRA2B ADRM1 ADSL AGFG1 AGO1 AGO2 AHCYL1 AHSA1 AIP AIRE AK3
ALDH16A1 ALDH7A1 ALG5 ALKBH2 ALKBH4 ALKBH7 ALMS1 ALPK1 AMACR AMFR AMIGO3 AMMECR1L AMZ2 ANAPC2 ANGEL1 ANK1 ANKLE1 ANKRD13D ANKRD17 ANKRD2 ANKRD39 ANKRD42 ANKRD46 ANKRD52 ANKRD6
ANKS1A ANO10 ANP32B ANTXR1 ANXA5 AP1AR AP1B1 AP1M1 AP2B1 AP3M1 AP3S1 AP4E1 AP5B1 AP5S1 APBA1 APC APEX2 API5 APMAP APOO APPL1 AQP8 AQR ARF5 ARHGAP39
ARHGDIA ARHGEF39 ARID2 ARID3A ARL2 ARL3 ARL4A ARL5B ARL8B ARMC5 ARPC3 ARPC5 ARRB1 ARRB2 ARRDC1 ASAP3 ASB1 ASB4 ASB6 ASB7 ASF1A ASF1B ASIC5 ASL ASNS
ASNSD1 ASPH ATAD2B ATG16L1 ATG16L2 ATL1 ATMIN ATOX1 ATP11B ATP1A1 ATP5F1C ATP5F1D ATP5MC2 ATP6V0D1 ATP6V1D ATP6V1G2 ATP7A ATP8A1 ATP8B3 ATXN1L ATXN2L ATXN3 ATXN7L1 ATXN7L2 AUP1
AURKAIP1 AVL9 AXIN1 AZI2 B3GALT6 B3GLCT B3GNT2 B3GNT7 B4GALNT1 B9D1 BAG1 BAG5 BAHD1 BAK1 BAMBI BANF1 BAZ2A BBC3 BBS10 BBS2 BCAP31 BCDIN3D BCL2L1 BCL2L11 BCL2L13
BCL7A BCL7C BDH2 BECN1 BEND3 BICDL2 BIVM BLVRB BMP2K BMS1 BNIP2 BOD1L1 BOLA1 BOLA2 BOLA3 BPI BPTF BRD7 BRD9 BRK1 BRPF3 BRWD3 BSG BTBD6 BTC
BTG1 BTN1A1 BUD13 BYSL C12orf57 C1QA C1QBP C1RL C2CD3 C2CD4B C8G CAB39 CABYR CACNB3 CACYBP CAD CALM2 CALM3 CALR CAMK1D CAMK2G CAMTA2 CAPN1 CAPN5 CARM1
CASC3 CASKIN2 CASP2 CBL CBLC CCBE1 CCDC102A CCDC107 CCDC110 CCDC117 CCDC124 CCDC126 CCDC138 CCDC142 CCDC177 CCDC18 CCDC59 CCDC6 CCDC71L CCDC83 CCDC88A CCDC88C CCNA2 CCNB1 CCNC
CCNY CCT7 CD2BP2 CD300LG CD47 CD55 CDAN1 CDC123 CDC25A CDC34 CDC42BPG CDC73 CDH24 CDIPT CDK17 CDK18 CDK19 CDK20 CDK5R1 CDK5RAP3 CDK6 CDKL2 CDKL5 CDS2 CEBPB
CELF1 CELF5 CEMIP2 CENATAC CENPB CENPL CENPS CEP104 CEP120 CEP152 CEP164 CEP76 CEP85 CERCAM CERS2 CFAP184 CGRRF1 CHD1L CHD9 CHEK2 CHKB CHMP1A CHP1 CHSY1 CIAO3
CIDEB CILK1 CITED2 CIZ1 CKLF CLCN3 CLDN1 CLEC4D CLIC1 CLIC4 CLN5 CLPB CLPTM1 CLTC CLU CLYBL CMTM6 CNBD2 CNEP1R1 CNIH1 CNMD CNNM2 CNNM3 CNNM4 CNOT10
CNPPD1 CNTRL COA8 COASY COG2 COG3 COG5 COG8 COIL COL6A2 COLGALT1 COMMD1 COMT COMTD1 COPG1 COPRS COPS5 COPS7A COPZ1 COQ7 CORO1C CORO2A COX14 COX15 COX18
COX6A1 CPEB3 CPED1 CPOX CPSF1 CPTP CR1L CRBN CREBBP CREBL2 CRISP2 CRK CRLS1 CROCC CRTC3 CRYZ CSK CSNK2A2 CSPP1 CST6 CTBP1 CTBS CTC1 CTCF CTDSP1
CTSO CUEDC2 CUL4A CUL5 CUTC CWF19L2 CXCL3 CXXC1 CYB561A3 CYB561D1 CYB5R3 CYCS CYP1A1 CYP1B1 DAGLA DALRD3 DAND5 DAPK2 DARS2 DBNL DBT DCAF10 DCAF17 DCLRE1A DCP1B
DCTN1 DCTPP1 DCXR DDB1 DDO DDT DDX18 DDX19A DDX20 DDX24 DDX41 DDX46 DDX47 DDX51 DDX55 DECR2 DEF6 DEF8 DEK DENND10 DENND6B DENR DEPDC1B DET1 DEXI
DGAT1 DGCR6 DGKZ DHFR DHRS13 DHRS4 DHX16 DHX34 DHX37 DHX8 DIP2B DIPK1A DLGAP5 DLL3 DNAH1 DNAJB9 DNAJC11 DNAJC12 DNAJC14 DNAJC22 DNAJC7 DNLZ DNM1 DNM1L DNPEP
DNTTIP2 DOP1A DPEP3 DPF1 DPH1 DPH3 DPH7 DPP8 DPY19L1 DPY19L4 DRC2 DSTYK DTD1 DTL DTWD2 DTYMK DUOXA1 DUS4L DUSP1 DUSP12 DUSP13B DUSP23 DUSP28 DUT DVL1
DVL3 DYNC1LI2 DYNLT5 DYRK3 E2F5 EAPP ECD ECHDC1 ECT2L EDAR EDN1 EEF1AKMT2 EEF1E1 EEF2K EFCAB14 EFR3A EGR1 EHD1 EHD2 EID2 EID2B EIF1AD EIF2AK1 EIF2B4 EIF2S1
EIF2S2 EIF3F EIF3G EIF4A2 EIF5A EIF5B EIPR1 ELAVL4 ELF2 ELF4 ELOB ELOVL1 ELOVL7 ELP6 EML3 ENDOV ENTPD6 ENTPD7 EOGT EP300 EP400 EPHA1 EPHB1 EPN2 ERCC4
ERCC5 ERCC8 ERFE ERLIN2 ERMP1 ESCO1 ESRRA ESS2 ESYT1 ESYT2 ETAA1 ETS2 EXD1 EXO5 EXOC6 EXOC6B EXOG EXOSC4 EXOSC6 EXOSC8 EXT1 EXT2 EXTL3 FABP5 FADD
FADS1 FADS2 FADS3 FAF1 FAF2 FAHD1 FAM117B FAM131B FAM133B FAM151B FAM156A FAM161A FAM171A2 FAM187B FAM199X FAM20B FAM219A FAM220A FAM222A FAM234A FAM3A FAM3C FAM78A FANCE FAR1
FASN FBXL22 FBXL6 FBXL9P FBXO3 FBXO30 FBXO33 FBXO34 FBXO42 FBXO47 FBXO6 FBXO7 FCHO2 FCHSD2 FDXACB1 FGD6 FHIP2A FHIP2B FHOD1 FITM2 FKBP7 FLII FLNB FLVCR1 FMOD
FNTA FNTB FOSB FOXA3 FOXD2 FOXJ1 FOXS1 FPGS FRA10AC1 FRG1 FRMD6 FRS3 FTO FUCA1 FUZ FXN FXR2 FYTTD1 FZD5 FZD7 G3BP1 GAA GAB1 GABPB2 GADD45A
GADD45GIP1 GALNS GALNT10 GALNT4 GANAB GAREM1 GAS2L1 GATAD1 GATB GBE1 GCC1 GCH1 GCHFR GCLC GCLM GCN1 GDA GDI1 GDPD1 GEMIN4 GEMIN5 GET1 GFER GFM1 GGA1
GGCT GGT7 GIGYF1 GIGYF2 GIN1 GINS4 GIT1 GLB1 GLE1 GLIPR1L1 GLIPR2 GLO1 GLTP GMEB2 GMFB GMFG GNA14 GNA15 GNG10 GNG2 GNG8 GNL3L GNPDA1 GNPDA2 GNPTAB
GOLGB1 GON4L GORASP2 GOSR1 GOT1L1 GOT2 GPATCH3 GPCPD1 GPR108 GPR160 GPR39 GRHL1 GRHPR GRK2 GRK4 GRK5 GRPEL2 GSTM1 GSTO2 GTF2H2 GTPBP4 GTSF1L GYS1 GZF1 H2AC11
H2AC12 H2AC13 H2AC15 H2AC21 H2AC25 H2AC4 H2AC6 H2AC7 H2AC8 H2AX H2AZ2 H2BC11 H2BC13 H3-3B H3C11 H3C4 H3C6 H4C11 H4C14 H4C6 HACL2 HADH HAGH HAPLN2 HASPIN
HAUS4 HAUS7 HAUS8 HBEGF HCN3 HCRTR1 HDAC1 HDAC10 HDDC3 HDLBP HECTD1 HECTD3 HES6 HEXB HEXIM1 HHEX HIBADH HIF1A HIF1AN HIGD1A HINT1 HINT3 HIPK3 HJURP HM13
HMCN1 HMG20B HMGCS2 HMGN5 HNRNPDL HNRNPH1 HNRNPL HNRNPM HNRNPUL1 HOGA1 HOMER3 HOOK2 HOXB5 HOXC10 HOXC5 HP1BP3 HPS1 HS1BP3 HSCB HSD17B8 HSD3B7 HSPA4 HSPA8 HTATIP2 HTR3B
HTRA2 HYI HYOU1 IBA57 IBTK ICAM2 ICAM4 IDH3G IDNK IDUA IFFO1 IFIH1 IFIT2 IFT122 IFT38 IFT46 IGSF11 IKBKG IKZF1 IL6 IL9R ILF2 IMP3 IMP4 ING5
INHBE INKA1 INO80D INPP5E INPPL1 INSYN2B INTS1 INTS10 INTS11 INTS14 INTS4 INTS7 IPO9 IQGAP2 IRAK1 IRAK2 IRAK3 IRF4 IRF9 ISCA1 ISG20L2 ISLR2 ITGA10 ITGA4 ITGA8
ITGB1 ITLN1 ITPA ITPK1 ITPR2 ITPRID2 ITPRIP JAGN1 JAK2 JMJD4 JRK KANSL1 KAT5 KATNBL1 KAZALD1 KCNA7 KCNJ11 KCNK13 KCTD11 KCTD18 KCTD6 KCTD7 KDELR1 KDM1A KDM3A
KDM3B KDM7A KHK KIDINS220 KIF15 KIF18B KIF1B KIF23 KIFAP3 KIFC1 KIFC2 KIN KLF13 KLF16 KLHDC9 KLHL11 KLHL15 KLHL24 KLHL27 KMT2E KMT5A KPTN KRTCAP2 KXD1 L3MBTL2
LAMC1 LAP3 LAS1L LATS1 LEO1 LEPROTL1 LETMD1 LGI4 LIG4 LIMD1 LIMD2 LIMK1 LIMK2 LINS1 LIPT2 LIX1 LMBRD1 LMO1 LMTK2 LPCAT3 LPCAT4 LRIG2 LRP10 LRRC24 LRRC41
LRRC42 LRRC59 LRRC71 LRRC75A LRRC8A LRRC8C LRWD1 LSM11 LSM4 LSR LSS LTBP1 LTBP2 LY6G5B LYL1 LYRM9 LYSMD1 LYST LYZL6 M6PR MAD1L1 MAD2L2 MADCAM1 MAFA MAN2A2
MAN2B2 MAN2C1 MANEA MAP2K1 MAP2K2 MAP2K7 MAP3K3 MAP3K6 MAP4 MAP4K2 MAP4K5 MAPK14 MAPK1IP1L MAPK3 MAPK8IP3 MAPK9 MAPKAPK5 MAPKBP1 MAPT MARCHF5 MARCHF7 MARCHF8 MARF1 MARK4 MARS1
MARS2 MARVELD3 MAST1 MASTL MAT2A MATR3 MBD1 MBD4 MBNL3 MC1R MC5R MCM3AP MCM5 MCPH1 MCTP1 MDM2 MDP1 ME2 MEAF6 MED11 MED14 MED15 MED18 MED19 MED20
MED23 MED4 MEF2D MEGF10 MEGF8 MELTF MEN1 MESD METAP2 METTL21A METTL22 METTL25 METTL25B METTL27 METTL2A METTL5 METTL8 MEX3D MFSD8 MGAT4B MGST3 MICAL3 MIDN MIEN1 MIF4GD
MINDY1 MIOS MIPEP MIR130A MIR142 MIR145 MIR187 MIR449C MIR484 MIR718 MIR759 MIS18BP1 MKNK1 MLF2 MLLT1 MLST8 MMAA MMADHC MND1 MOB3B MOCS1 MOGS MORN3 MPC1 MPC2
MPDU1 MPND MPP7 MRM1 MRM2 MROH1 MRPL11 MRPL17 MRPL23 MRPL33 MRPL34 MRPL38 MRPL39 MRPL4 MRPL57 MRPS12 MRPS14 MRPS16 MRPS18B MRPS2 MRPS23 MRPS26 MRPS28 MRPS33 MSANTD1
MSH3 MSL3 MTDH MTERF1 MTF1 MTFP1 MTHFD1L MTHFD2 MTHFD2L MTHFSD MTMR10 MTMR4 MTMR6 MTNR1A MTTP MTUS1 MUC1 MUS81 MVD MYC MYCL MYD88 MYH11 MYL12A MYL6
MYNN MYO19 MYO1A MYO1H MYO9B MYRF N4BP2 N4BP2L2 NAA16 NAA20 NAA60 NABP1 NABP2 NAE1 NAPA NAPRT NARF NARS2 NBEAL1 NBEAL2 NBN NCEH1 NCK1 NCK2 NCKAP1
NCKIPSD NCOA1 NDRG3 NDUFA12 NDUFA3 NDUFA6 NDUFAB1 NDUFAF2 NDUFAF3 NDUFAF4 NDUFAF6 NDUFB10 NDUFB7 NDUFC1 NDUFS2 NDUFV1 NDUFV2 NECAP1 NECAP2 NECTIN2 NEK3 NEK5 NEK8 NELFA NEMP1
NEMP2 NENF NES NEU1 NFE2 NFKB2 NFKBIA NFKBIL1 NFS1 NGDN NGRN NHEJ1 NHLRC2 NHLRC3 NIFK NIP7 NIPAL1 NIPAL3 NIPSNAP2 NIT2 NKIRAS2 NKPD1 NKTR NLE1 NLRX1
NME1 NME6 NOB1 NOC3L NOC4L NOL11 NOL7 NOL9 NOMO1 NOP10 NOP14 NOXO1 NPC1 NPDC1 NPEPL1 NPFF NQO2 NR1D2 NR1H3 NR1I4 NR2C1 NR6A1 NRF1 NRXN2 NSFL1C
NSMCE4A NSUN6 NT5C NT5C1A NT5M NTRK1 NUB1 NUDT1 NUDT17 NUDT5 NUDT8 NUP210 NUPR2 NUS1 NXN NXPE3 NXPH3 OAT OAZ1 OCEL1 OGFOD2 OGFR OLFML3 OMA1 OPA3
OSBPL7 OTOS OTUD3 OVCA2 OXA1L OXCT1 OXNAD1 OXSR1 P2RX1 P4HA1 P4HTM PA2G4 PABIR1 PABPC1 PABPC4 PAFAH1B3 PAFAH2 PAIP1 PAIP2 PALM PALS2 PARL PARM1 PARP16 PARP3
PAXBP1 PCBD2 PCBP2 PCCB PCDHA6 PCDHB15 PCDHB16 PCDHB17P PCDHB18P PCDHB3 PCDHB4 PCDHB6 PCDHGA1 PCDHGA3 PCDHGB1 PCDHGB6 PCDHGB7 PCED1A PCGF1 PCID2 PCNT PCP4 PCSK7 PCYOX1L PCYT1A
PDCD2L PDLIM5 PDLIM7 PDRG1 PDS5A PDS5B PDXDC1 PDZD9 PEAR1 PER2 PEX1 PEX11B PEX7 PFKL PFN1 PGA5 PGAM5 PGAP2 PGAP6 PGBD1 PGGHG PGK1 PHF23 PHKG1 PHLDA1
PHLPP1 PHLPP2 PHOSPHO2 PHRF1 PHYH PHYKPL PI4K2A PIAS1 PIDD1 PIEZO1 PIGC PIGN PIGO PIGQ PIGW PIH1D1 PINK1 PINX1 PIP5K1B PIP5K1C PIP5KL1 PIR PKIG PKLR PKN3
PLAGL2 PLCB3 PLD2 PLEC PLEKHA2 PLEKHA4 PLEKHA8 PLEKHG2 PLEKHG5 PLPP5 PLPP6 PLXNA1 PLXNC1 PLXND1 PMM1 PMPCB PNISR PNMA1 PNP POC1A POFUT1 POFUT2 POLA2 POLD1 POLM
POLR1F POLR2C POLR2H POLR2J POLR3A POLR3E POLR3GL POLRMT POP5 POP7 POU2F1 POU5F2 PPA2 PPARD PPDPF PPFIA3 PPFIA4 PPID PPIF PPIP5K2 PPM1F PPM1G PPME1 PPOX PPP1CA
PPP1R12B PPP1R14A PPP1R15A PPP1R7 PPP1R8 PPP1R9B PPP2CB PPP2R2A PPP2R2D PPP2R5B PPP4R2 PPP4R3B PPP5C PPP6R2 PPRC1 PPT1 PPT2 PRADC1 PRCP PRDM1 PRDX1 PRELID1 PREP PRKAA1 PRKAB1
PRKAG1 PRKAG3 PRKN PRMT1 PRMT2 PRMT3 PRODH2 PRPF18 PRPF40B PRR13 PRRC2C PRSS38 PRSS41 PRSS48 PRSS50 PRSS57 PRUNE1 PRXL2C PSIP1 PSMA1 PSMB5 PSMC3IP PSMC4 PSMC6 PSMD1
PSMD11 PSMD2 PSMD3 PSMD6 PSMD8 PSMG2 PSTK PTGES2 PTGES3L PTGR2 PTH2 PTMA PTP4A2 PTPN18 PTPN2 PTPN20 PTPN7 PTPN9 PTPRE PTPRU PTPRVP PTS PUSL1 PXN QSER1
QTRT2 R3HCC1 R3HCC1L RAB12 RAB13 RAB1A RAB24 RAB27A RAB2B RAB32 RAB33B RAB3IP RAB43 RAB4B RAB5A RABAC1 RABGGTA RABIF RACK1 RAD17 RAD23B RAD51D RAD54L RAD54L2 RADIL
RAE1 RAI1 RALGAPA1 RALGAPB RAMAC RAMP1 RANBP9 RAPGEF1 RAPGEF3 RARS1 RASAL1 RASD1 RASL11A RB1CC1 RBL1 RBM15B RBM17 RBM22 RBM43 RBM45 RBM48 RBPJL RCC1 RCC2 RCOR1
RCOR3 RDH10 RDH11 RDH14 REC8 RELL1 RELT RENBP REPS1 RETREG2 REV1 REXO1 RFC2 RFC3 RFC4 RFC5 RFFL RFX2 RGL2 RGS9 RHEBL1 RHOC RHOF RHOT1 RHOT2
RHPN2 RILP RIN1 RINT1 RIPK1 RIPOR1 RIPOR3 RMDN1 RMND5A RMND5B RNASEL RND2 RNF103 RNF135 RNF139 RNF14 RNF141 RNF149 RNF181 RNF214 RNF215 RNF216 RNF34 RNF43 RNF8
RNFT1 RNPEPL1 RNU11 RO60 ROMO1 RPGR RPGRIP1L RPIA RPL10A RPL11 RPL13A RPL18A RPL22 RPL23A RPL26 RPL27 RPL32 RPL34 RPL36 RPL36A RPL37 RPL38 RPL5 RPL7L1 RPLP0
RPLP1 RPP14 RPP21 RPP25L RPP30 RPS11 RPS14 RPS15 RPS16 RPS17 RPS19 RPS20 RPS26 RPS27A RPS29 RPS3A RPS5 RPS6KA5 RPS9 RPUSD2 RRAGA RRAS RRM2 RRP1 RRP9
RRS1 RSAD1 RSBN1 RSF1 RSPH6A RTCA RTL9 RTN2 RTN4 RUFY2 RUFY4 RUNDC1 RUVBL2 RWDD3 RXFP3 S100A1 S100A13 S100A6 SAAL1 SACK1D SACK1E SAMD10 SAMD4B SAMD9L SAMM50
SAP25 SARS2 SAT1 SBF1 SBK2 SCAF11 SCAF8 SCAI SCAND1 SCAP SCAPER SCARA5 SCARB2 SCARNA2 SCGB1C1 SCN3A SCNM1 SCNN1G SCO2 SCPEP1 SCRN2 SDAD1 SDF2L1 SDF4 SDHAF3
SEC24B SEC61A2 SECISBP2 SEMA4B SEMA4G SEPTIN2 SERINC3 SERPINB9 SERTAD1 SESN3 SETD2 SETD7 SETMAR SF3A3 SF3B2 SFN SFR1 SFXN2 SFXN3 SGF29 SGSM2 SH2B1 SH3BP5 SH3GL1 SH3GLB1
SH3GLB2 SH3KBP1 SHCBP1 SHPRH SIK1 SIK2 SIK3 SIPA1L1 SIRT7 SKIC8 SLAIN2 SLC12A9 SLC1A4 SLC22A23 SLC25A1 SLC25A10 SLC25A22 SLC25A28 SLC25A35 SLC25A37 SLC25A38 SLC25A45 SLC25A5 SLC26A6 SLC29A3
SLC2A1 SLC30A5 SLC33A2 SLC35B1 SLC35B2 SLC35E4 SLC36A1 SLC37A2 SLC39A13 SLC39A8 SLC39A9 SLC46A3 SLC48A1 SLC4A2 SLC52A2 SLC52A3 SLC5A6 SLC61A1 SLC75A1 SLC7A7 SLC9A1 SLC9A4 SLCO2B1 SLITRK5 SLX1B
SMAP2 SMARCC2 SMARCD1 SMC3 SMIM1 SMIM12 SMIM13 SMIM14 SMIM8 SMNDC1 SMYD3 SNAI1 SNAP47 SNAPC5 SNAPIN SNHG11 SNHG5 SNHG7 SNHG8 SNORA16A SNORA17A SNORA24 SNORA44 SNORA61 SNORA75
SNORD110 SNORD15B SNORD32A SNORD33 SNORD35B SNORD37 SNORD42B SNORD49A SNORD49B SNORD52 SNORD82 SNORD83B SNORD99 SNRNP25 SNRPD1 SNRPE SNX11 SNX16 SNX17 SNX19 SNX21 SNX33 SOCS1 SOCS3 SOCS4
SOX15 SPAG1 SPAG7 SPART SPC24 SPICE1 SPIN1 SPNS1 SPNS2 SPR SPSB2 SPTB SPTY2D1 SQSTM1 SRD5A3 SRF SRP19 SRP9 SRSF5 SRXN1 SSNA1 SSR4 ST3GAL1 ST6GAL1 ST6GALNAC3
ST6GALNAC4 ST7 STAG1 STAG2 STAT1 STEAP1 STIM1 STIMATE STIP1 STK24 STK4 STK40 STOM STOML1 STOML2 STT3B STXBP1 SUDS3 SUFU SUMO3 SWAP70 SWSAP1 SYCE2 SYCP2 SYNGR1
SYS1 SYT8 TAB1 TACO1 TADA2B TAF10 TAF15 TAF1C TAF9 TAFA2 TAGLN2 TAMM41 TANGO6 TAP2 TAPBP TARS3 TBC1D21 TBC1D25 TBC1D9B TCAF2 TCAM1P TCEANC TCERG1 TCF25 TCHP
TCTN3 TDRD12 TEKT5 TENT5B TERT TESK1 TEX261 TFAP4 TFDP2 TFEB TGFA TGFB1 TGFB1I1 TGFB3 TGM2 THAP11 THAP12 THBS1 THOC1 THRA THRB THTPA THUMPD1 THUMPD2 TIGD2
TIMCC TIMELESS TIMM21 TIMM22 TIMMDC1 TINF2 TIPARP TIPE2 TIRAP TLCD1 TLE3 TLR6 TM7SF2 TMBIM1 TMED2 TMED3 TMED4 TMED5 TMEM101 TMEM106C TMEM109 TMEM11 TMEM126A TMEM134 TMEM138
TMEM141 TMEM147 TMEM14A TMEM150A TMEM167B TMEM170A TMEM191C TMEM201 TMEM208 TMEM216 TMEM220 TMEM232 TMEM242 TMEM258 TMEM270 TMEM278 TMEM44 TMEM59 TMEM62 TMEM65 TMEM67 TMEM82 TMEM87B TMEM92 TMOD4
TMPPE TMPRSS9 TMTC2 TMX2 TNFAIP3 TNR TOB1 TOMM22 TOMM40L TOMM5 TONSL TOP1MT TOP3B TOR1AIP1 TOR1B TOR2A TOX4 TPCN2 TPD52L1 TPD52L2 TPGS1 TPGS2 TPH2 TPR TPRA1
TPRKB TPST2 TPT1 TRAF4 TRAF5 TRAF6 TRAM1 TRAPPC2L TRAPPC3 TRAPPC3L TRAPPC5 TRAPPC6B TREX1 TRIB3 TRIM14 TRIM23 TRIM35 TRIM46 TRIM50 TRIM69 TRIM7 TRIP10 TRIP13 TRIP4 TRMT10A
TRMU TRPC4AP TRPM5 TRRAP TSC22D2 TSC22D3 TSEN54 TSFM TSG101 TSGA10 TSHR TSLIG3A TSLIG3B TSLIG3C TSPAN1 TSPOAP1 TSSK6 TSTD3P TTC14 TTC19 TTC33 TTC5 TTC7B TTLL13 TTLL4
TTLL6 TTPAL TTYH1 TUBA1A TUBA4A TUBB2A TUBGCP4 TUFM TWF1 TWSG1 TXN2 TXNDC9 TXNIP TXNRD2 TYW3 U2SURP UAP1 UBALD1 UBE2C UBE2E3 UBE2F UBE2I UBE2L6 UBE2R2 UBE2T
UBE2Z UBE3A UBE3D UBL3 UBQLN4 UBR2 UBR7 UBXN6 UCHL3 UCHL5 UCKL1 UFL1 UFSP2 UIMC1 ULK2 ULK3 UNC13D UNC45A UPF3A UPK2 UQCC2 UQCC5 UQCR10 UQCRC1 UQCRC2
UQCRH UQCRQ USB1 USF2 USH1G USP2 USP20 USP27X USP42 USP47 USP9X UTP18 UTP25 UTP3 UTP6 UVSSA UXT VAMP4 VAMP5 VAT1 VEGFA VEZT VIPAS39 VKORC1 VMA22
VPS11 VPS16 VPS18 VPS36 VPS37D VPS4A VRK2 VTA1 VTI1A VTI1B VWA8 WARS2 WBP2 WDFY2 WDHD1 WDR18 WDR37 WDR38 WDR41 WDR5 WDR70 WDR81 WDR89 WDR91 WDSUB1
WHAMM WIF1 WIPF2 WIPI1 WNT7A WRAP53 WRNIP1 WWOX XKR6 XPO1 XPO4 XPO6 XRCC5 XRCC6 XTBD1 XYLB YAE1 YARS2 YBEY YDJC YIF1A YIPF1 YIPF6 YKT6 YLPM1
YME1L1 YPEL5 YRDC YTHDC2 YTHDF2 YWHAG YWHAH ZBTB14 ZBTB33 ZBTB34 ZBTB39 ZBTB41 ZBTB45 ZBTB46 ZC3H10 ZC3H14 ZC3H15 ZC3H3 ZC3H7A ZC3HAV1 ZCCHC4 ZCWPW1 ZDHHC18 ZDHHC6 ZDHHC7
ZEB2 ZFAT ZFC3H1 ZFP28 ZFP41 ZFP64 ZFP90 ZFR ZFYVE26 ZHX1 ZMYM2 ZMYND11 ZNF638 ZNG1A ZNRF1 ZNRF2 ZPBP ZSCAN29 ZSWIM7 ZSWIM8 ZYX ZZZ3

Experiment (factor, cell type, genome): CTCF G1EER4 MM9
